chemical compound accumulation: increased (calcium(2+))
Candida albicans SC5314, Candida Genome Database phenotype annotations

Parent terms: is a chemical compound accumulation: increased

Genes whose perturbation gives this phenotype (1):
- VPS21 (Rab family GTPase): null, homozygous diploid, classical genetics PMID:27645241
